regulation of cell cycle G1/S phase transition
Bos taurus, Gene Ontology annotations

Any signaling pathway that modulates the activity of a cell cycle cyclin-dependent protein kinase to modulate the switch from G1 phase to S phase of the cell cycle.

Identifier: GO:1902806
Parent terms: is a regulation of cell cycle phase transition
Regulates: regulates cell cycle G1/S phase transition
Child terms with annotated genes: negative regulation of cell cycle G1/S phase transition (23); positive regulation of cell cycle G1/S phase transition (29); regulation of G1/S transition of mitotic cell cycle (53)
Aspect: biological process
Evidence codes: IEA electronic annotation; ISS sequence or structural similarity

Genes annotated directly (2):
- MLF1 (myeloid leukemia factor 1): acts upstream of negative effect, ISS
- TCIM (transcriptional and immune response regulator): involved in, ISS; IEA

Genes annotated directly: involved in, IEA (4):
CDKN1A MN1 ATP2B4 TRIM39

Further genes annotated to more specific terms (60):
A0AAA9SKG6, ADAM17, AIF1, AMBRA1, ANKRD17, APPL2, BRD7, CCL2, CCND1, CCND2, CCND3, CCNE2, CDC73, CDK2AP2, CDKN2A, CDKN2B, CDKN2D, CNPY4, CPSF3, DACT1, DCUN1D3, E2F7, EIF4G1, FGF10, FHL1,
GPNMB, GPR15LG, INHBA, KANK2, KIF14, KLF4, KMT2E, LSM10, LSM11, MBLAC1, MNAT1, MTBP, PAF1, PAGR1, PKP3, PLK5, PPP2CA, PSME1, PSME2, RB1, RBL1, RFWD3, RGCC, RPTOR, RRM1,
RRM2, SACK1D, SASS6, SDE2, STIL, STOX1, TBX2, TM4SF5, TMSB4, WAC
